Organism: Homo sapiens
Source: Enrichr library DisGeNET
Set type: genes associated with a disease
Resource: https://www.disgenet.org

Genes (19):
ATP7B DNAH11 LPL APOE VNN1 PPARG ABCG5 PLTP NEIL1 ANGPTL4 LDLR HP APOB KLF14 CETP LEPR MACO1 AHR PPARA

Gene list: Dyslipoproteinemias
